Organism: Homo sapiens
Source: ChEA3 tissue library, endocrine glands
Content: genes co-expressed with the factor in samples of this tissue

Co-expressed genes (300):
ASB15, ZNF345, GANC, SLC2A4, LMOD3, UGT2B11, RBM8B, DNAJB5P1, MRLN, CPEB1, LAMB4, TEN1, SCGB2A2, BACH2, MYOG, GRIN2A, AC073055.2, FILIP1, ARHGAP42P5, KLRK1, RCL1, SEPTIN14P19, ARID5B, RP11-680E19.1, TP63,
RPL12P13, ADRB1, AC008686.1, MSX1, AC104389.2, ACTC1, ZMYND10, DNAH3, PAGE2B, SSUH2, GABRP, DRC7, HMGN1P14, GFOD1, TCL1B, ZIC4, DLX6, C19orf67, SUGT1P2, REEP1, ST8SIA1, RP11-312J18.5, SRGAP1, CELF4, SCN11A,
GBP1P1, RASGEF1B, TEN1-CDK3, TUBB8, IL1RAPL1, LYPD4, SEPTIN12, UBE2Q2P2, GTF2H2C, SLC25A48, AC008694.3, SYNPO2L, GPR85, PDGFA, PLD5, DAW1, RP11-43P5.1, EMP2, KCNMB1, TEX11, DIS3L, RBFOX3, VRK3, RP11-451G4.2, RPL23AP62,
UBTFL11, CEP164P1, RPL23AP15, TRIM72, RP11-211G3.2, ATG9B, TPTE, BUB3P1, DNAL1, EYA1, MTND4P6, PCDHGA10, SP110, ACSM5P1, PRRG3, APOBEC3G, RP11-113I24.1, TUBA5P, TRIM13, IL10, FZD7, MOGAT3, NFATC3, COX6A2, RRN3P3,
TCP11, AC005086.2, RP11-381O7.3, KHDC3L, DPPA3, H2BC1, RPL6P25, PRG4, STAC3, AC000367.1, RP5-1107A17.2, HNF4A, SPATA22, DDX4, EEF1A1P31, RP11-349N19.2, NCALD, TUBA3E, TNNI3K, RHEBL1, RP11-462B18.1, CACNG1, MAST4, FLRT1, CXorf58,
PDZK1, ARHGEF26, RNF168, TPM3P9, STK31, GABARAPL3, DDX50P2, DCP1A, GMFB, HORMAD2, MATN1, RP11-195F19.5, SMTNL2, PAX5, RP11-6B6.3, FGF23, HERC2P7, USP9YP3, RPS24P13, HSPD1P11, RP13-580B18.2, ANKRD1, PDCD4, OR3A1, RP11-694O4.1,
GARIN1B, HEPACAM, OR8B6P, RPS3AP1, RP11-560B16.5, RP11-123M21.2, RP11-138H8.4, RP11-366M4.17, PCDHB17P, SPO11, OR13C3, ALG14, RP11-603B24.1, FMNL1, RPL12P34, CACNA1A, CYLC2, RPS24P17, GNMT, RP11-1072N2.2, ADH6, ZNF490, ZNF688, SLC8A3, AC098831.4,
OR8B7P, PAX3, CDH15, HMGA1P3, ENSAP1, DRGX, CFAP410, FAUP2, RPGRIP1, ACTG1P19, TP73, EMX2, RPS6KL1, SPATA4, RP3-514P16.1, RP11-65N13.6, FHP1, RP11-467L19.8, PRR16, KNL1, GPR35, RP11-266L9.1, MTMR8, RP11-324H7.1, KCNJ15,
ITPRIPL1, BUB1, LPAR4, HNRNPA3P12, SYNGR4, SMPX, MYADML, CH17-5A7.1, PXDNL, MAEL, B3GAT2, CNKSR2, CCDC28A-AS1, ZBTB8A, VSX2, DNAJC5G, RPS4XP9, RP11-295H24.3, INHCAP, PHACTR1, DNMT3L, RP11-129B9.1, TBX6, PPM1N, RP1-34L19.1,
TAF12, SKOR1, SLCO5A1, TCL1A, CHMP4B, SPEF2, HIF3A, AL360294.1, ASB2, MIXL1, RPS15AP12, MGAM, TPTE2P5, MARCHF6, SINHCAFP3, PKD2L2, USP8, SMURF2P1, UBXN2A, ANKRD18CP, RPL23AP28, ARIH2, ANKRD30BP2, SLC25A45, EFNA5,
SMC1B, APOOL, AURKB, CCDC180, MGAT4EP, ZNF383, RP11-497H16.7, RP11-177B4.1, KCNJ2, ZNF578, DNAAF19, ADIPOQ, ANKFN1, AC115617.2, MLIP, SCYL3, RP3-499B10.3, ONECUT3, MRGPRF, MTHFD2P1, AC006509.7, ZYG11A, RP3-399J4.2, ZNF550, ZC3H10,
AK9, SRGAP2B, KLLN, RP11-257K9.8, BMPR1B, ZNF462, RANP4, WIPF3, HS3ST3B1, CHST5, ANKRD20A17P, NEURL1, RP11-505K9.4, DBNDD1, TMEM247, CDH19, ZNG1E, RP11-277P12.6, LIPH, KCNH6, RAD52, ENPP7P2, TPI1P1, MAFF, HOXD10

Transcription factor: ZIC1 (Zic family zinc finger 1)
